microRNA set: GO0002138 retinoic acid biosynthetic process
Species: Mus musculus
Database: miEAA, miRWalk GO mature

microRNAs (1):
- mmu-let-7b-5p
